# maxillary sinus squamous cell carcinoma

Organism: Homo sapiens
Source: Alliance of Genome Resources disease annotations
Evidence codes: IEP expression pattern

A squamous cell carcinoma that is located in the maxillary sinus.

Associated genes (1):
- CDKN1A (cyclin dependent kinase inhibitor 1A): marker, IEP PMID:15040115

Identifier: DOID:7910
Synonyms: epidermoid carcinoma of the maxillofacial sinus
Parent terms: is a maxillary sinus cancer; is a squamous cell carcinoma
